Compound: PD217902
Species: Homo sapiens
Database: Probes & Drugs

Targets (4):
- DRD1 (dopamine receptor D1): biochemical pActivity 5.15
- DRD2 (dopamine receptor D2): cellular pActivity 5.04
- DRD3 (dopamine receptor D3): cellular pActivity 5.54
- DRD4 (dopamine receptor D4): cellular pActivity 6.51
